GO term: sulfurtransferase activity
Species: Dictyostelium discoideum
Database: Gene Ontology annotations
Description: Catalysis of the transfer of sulfur atoms from one compound (donor) to another (acceptor).
Identifier: GO:0016783
Synonyms: sulphurtransferase activity
Parent terms: is a transferase activity, transferring sulphur-containing groups
Child terms with annotated genes: thiosulfate-cyanide sulfurtransferase activity (4); molybdenum cofactor sulfurtransferase activity (1); 3-mercaptopyruvate sulfurtransferase activity (1); molybdopterin synthase activity (2); cysteine desulfurase activity (1); molybdopterin-synthase sulfurtransferase activity (1); tRNA-uridine 2-sulfurtransferase activity (3)
Aspect: molecular function
Evidence codes: IBA biological aspect of ancestor; IEA electronic annotation

Genes annotated directly (4):
- trmu (tRNA -methyltransferase): enables, IEA; IBA
- DDB_G0291816 (hypothetical protein): enables, IEA
- ctu2 (cytosolic thiouridylase subunit 2): enables, IBA
- mocs3 (molybdenum cofactor synthesis 3): enables, IEA

Further genes annotated to more specific terms (7):
mocos, mocs2l, DDB_G0279287, DDB_G0277009, DDB_G0267698, ctu1, mocs2s
